# Benign Adult Familial Myoclonic Epilepsy

Organism: Homo sapiens
Source: Harmonizome dataset DisGeNET Gene-Disease Associations
Set type: disease
Association: gene-disease associations curated from genetic association studies
Measurement: genetic association by data aggregation from genome-wide association and other genetic association studies

Genes (7):
ATN1 CSMD3 NCOR2 RAPGEF2 SAMD12 TNRC6A YEATS2

Link: https://www.disgenet.org/browser/0/1/0/C4273988
